Organism: Xenopus tropicalis
Source: Alliance of Genome Resources disease annotations
Evidence codes: IEA electronic annotation

Associated genes (1):
- cog5 (component of oligomeric golgi complex 5): implicated via orthology, IEA based on COG5 (Hsa)

Disease: congenital disorder of glycosylation type IIi
A congenital disorder of glycosylation type II that has material basis in a mutation of the COG5 gene on chromosome 7q22.3.
Identifier: DOID:0070261
Synonyms: carbohydrate deficient glycoprotein syndrome type IIi; CDG2I; CDG IIi; CDGIIi; CDG syndrome type IIi; COG5-CDG
Parent terms: is a congenital disorder of glycosylation type II; is a autosomal recessive disease
